# Rab guanyl-nucleotide exchange factor activity (GO:0017112)

Organism: Caenorhabditis elegans
Source: WormEnrichr library GO Molecular Function AutoRIF Predicted zscore
Set type: genes predicted for the term from their co-expression with genes already linked to it

Genes (200):
unc-44, mig-38, M02E1.1, plx-1, Y54G2A.26, sul-2, unc-70, dgk-3, kvs-3, lfi-1, C03H5.6, mgl-2, camt-1, jip-1, gogo-1, lin-14, C29H12.6, sma-9, cpna-5, lrp-2, tln-1, nlr-1, unc-77, vab-1, hif-1,
egl-2, sma-1, B0198.3, spv-1, DH11.5, ptp-3, unc-14, unc-64, lst-6, dys-1, F10G8.8, acy-1, rbf-1, lrk-1, plx-2, mfsd-6, kpc-1, Y64G10A.7, unc-32, rpy-1, unc-13, rig-1, dmsr-8, rsf-1, rhgf-1,
ncam-1, ddr-2, daf-5, ephx-1, bam-2, C06B8.7, fln-2, syd-1, Y43F8C.3, pac-1, cca-1, wdfy-3, rimb-1, H11E01.3, unc-68, ben-1, ccb-1, rgs-6, syd-2, F28E10.1, unc-83, unc-104, rig-6, vab-10, Y73F8A.5,
madd-4, grk-2, unc-80, mapk-15, twk-39, K05F1.6, frm-3, egl-10, mpz-1, frm-8, F28C1.3, slo-1, T28D6.5, F10E7.9, dep-1, tol-1, zag-1, tub-2, dyn-1, T28D6.4, rbc-1, jnk-1, che-3, sipa-1, zfh-2,
gbb-1, nep-21, syg-2, plc-1, ten-1, klp-4, dgk-1, mig-39, nrx-1, tbc-8, zoo-1, lin-59, ptp-1, nsf-1, rpm-1, hlb-1, K09F5.6, dgk-5, tom-1, unc-16, zfp-1, sup-37, atgp-1, gpcp-1, mgl-3,
cls-3, shn-1, fmil-1, unc-2, unc-79, glc-3, cdh-1, nhr-88, cdka-1, trk-1, bug-1, twk-2, unc-33, marc-5, dnbp-1, jph-1, pitp-1, egl-8, lad-2, gpa-7, klc-2, magi-1, qui-1, unc-73, unc-10,
nca-2, tpa-1, kcc-2, ubc-17, unc-18, mca-3, miz-1, gei-8, cfi-1, dip-2, max-1, fmi-1, anoh-2, apa-2, spc-1, unc-103, hda-4, T04C9.1, dop-5, cla-1, epg-5, cest-19, ZK287.1, unc-36, sad-1,
egl-19, abts-3, ida-1, frm-1, W03G11.4, lev-10, unc-31, F26F12.3, unc-41, toca-1, C34F6.10, madd-2, unc-53, sel-2, syg-1, tax-6, daf-8, Y39G10AR.11, jac-1, aex-3, ilcr-1, set-16, F32B5.7, F33G12.6, par-1
